Organism: Saccharomyces cerevisiae S288C
Source: Gene Ontology annotations
Aspect: molecular function
Evidence codes: IBA biological aspect of ancestor; IDA direct assay; IEA electronic annotation; ISA sequence alignment

Genes annotated directly (2):
- ILS1: enables, IDA PMID:7619074; IDA PMID:782885; IEA; IBA
- ISM1: enables, IEA; IBA; ISA PMID:7607232

GO term: isoleucine-tRNA ligase activity
Catalysis of the reaction: L-isoleucine + ATP + tRNA(Ile) = L-isoleucyl-tRNA(Ile) + AMP + diphosphate + 2 H+.
Identifier: GO:0004822
Synonyms: isoleucyl-tRNA synthetase activity
Parent terms: is a aminoacyl-tRNA ligase activity
